Organism: Homo sapiens
Source: Harmonizome dataset GeneRIF Biological Term Annotations
Set type: biological term
Association: gene-biological term associations from literature-supported statements describing functions of genes
Measurement: association by literature curation

Genes (17):
- AIP (AHR interacting HSP90 co-chaperone)
- CCND1 (cyclin D1)
- DRD2 (dopamine receptor D2)
- EGFR (epidermal growth factor receptor)
- ERBB2 (erb-b2 receptor tyrosine kinase 2)
- ESR1 (estrogen receptor 1)
- IL22 (interleukin 22)
- IL22RA1 (interleukin 22 receptor subunit alpha 1)
- LEPQTL1 (Leptin, serum levels of)
- MEN1 (menin 1)
- MKI67 (marker of proliferation Ki-67)
- NGFR (nerve growth factor receptor)
- PRL (prolactin)
- SOD2 (superoxide dismutase 2)
- SOD3 (superoxide dismutase 3)
- TGFB1 (transforming growth factor beta 1)
- THBS1 (thrombospondin 1)

Set: prolactinoma
OMIM mapping confirmed by DO. [SN]. (Human Disease Ontology, DOID_5394)
